CENPBD1 (CENPB DNA-binding domain containing 1, pseudogene)
Homo sapiens, ChEA3 tissue library, ovary

Content: genes co-expressed with the factor in samples of this tissue

Co-expressed genes (300):
WFDC11, UGT1A2P, CTD-2381F24.1, CTD-2313D3.1, ZG16, RP11-506H20.2, KRT18P8, TRAV8-3, RPL7AP26, GOLGA6L10, GFI1B, AC009963.5, RP11-1082I11.2, OR7E159P, RP11-760D2.13, HNRNPA3P10, SKP1P3, PTGES3P1, RP11-64C12.3, CLDN18, XPO6P1, RPL36AP43, EFCAB14P1, AC115617.2, RP11-686G8.1,
MKNK2P1, AZGP1P2, RP11-629B11.4, RPL6P30, ARHGAP42P2, RP11-549B18.3, PA2G4P2, RP11-91J3.1, PRR13P5, OR8K4P, PLD4, RP11-395A23.1, OR4A41P, SDHCP4, RP11-864G5.1, KRT18P51, VN1R76P, AC098824.6, RP11-43P8.2, GCSHP2, CTD-2207L17.1, GLDCP1, Z95114.7, CEACAMP9, RP11-340I6.5,
FCHSD1, SUPT20HL2, OR7E89P, LINC00266-2P, RP11-688H10.1, CTD-2014N11.2, ZNF177, ZSWIM5P1, AC007325.1, ZFRP1, CCNG1P1, TLNRD1, CTD-2158P22.1, HMGB3P2, CDK2AP2P2, TRAV1-1, RP5-1059H15.1, RP11-365D9.1, UBE2V1P6, RP11-665E10.5, UBE2V2P3, OR13Z1P, RPL23AP25, VDAC2P1, TMEM196,
RP11-119H12.1, RP11-30P21.2, SPATA17, OR7E116P, OR5B3, KLHL10, ANKK1, AC098817.5, SPATA31D2P, RPL23AP3, ARHGAP40, KCNN2, ZPBP2, MFSD1P1, OR4E2, RGS13, DPRXP3, LGALS9DP, DNAJC8P1, AC002519.6, MTND5P35, SRPK2P1, AC096664.2, PBX2P1, PIGUP1,
PTMAP5, POU4F1, GAPDHP71, MTCO2P11, MED15P6, RP11-18M17.1, AC018865.5, ADAM24P, NANOGP4, AC004987.9, TPM3P2, LRRC37A14P, TPI1P2, POLE, AC017035.2, PTGIR, GLIPR1L2, ZNF511, FTH1P22, TTC36, KRT8P31, RP5-1022E24.6, PMS2P4, CHORDC2P, CCT8P1,
GUCY2GP, PINLYP, SEPTIN14P19, RP11-548K12.2, RBP7, OR6V1, OR7E41P, SPANXN1, TMEM207, RP11-23F23.3, DPH3P1, DPF3, RP11-411B6.6, AC007229.3, KCNK4, OSTCP8, TRIM60P18, ZNF831, LENG1, KY, TMX2-CTNND1, RP11-472F14.4, CDC27P1, CD33, FBXW11P1,
HNRNPA1P66, BCAS2P2, RTEL1P1, DUX4L35, SMUG1P1, TMA16P2, SCLY, ANKDD1B, ZCCHC4, RPL21P5, OR14J1, AL135787.1, AC105342.1, MTND1P28, FABP2, FAM133DP, BCL2L10, IL17RE, AC090602.2, RP11-428G5.7, CTD-2651B20.4, YRDCP2, SLC7A15P, HSP90AA6P, RPLP1P13,
DDX28, ZNF540, DDX43P1, HINT1P1, AE000660.4, OR52L1, METTL14, TRPV4, SLC31A1P1, DHDDS, KRR1P1, MASP1, RP11-503N18.5, CD300C, PSMC5, SLC9A8, CIBAR1P2, RP11-576C12.1, CH17-78J1.1, MTCO3P40, P2RY10, LIPT1, IL18RAP, RP11-1267H10.2, KARS1P1,
ASCL3, RP11-369K16.1, FAM3A, MYT1, ZNF157, H2AZP4, GTF2IRD2P1, TMC2, HSPA8P4, AC005517.3, GOLGA6L17P, MTATP8P2, RBBP4P1, KRT19P2, ZNF75BP, GLB1L, ZNF90P1, DPEP2, FAR1P1, CDK10, SNAPC5, AC005795.1, GBA3, EIF3EP2, RGN,
HNRNPA1P6, RAD23BP1, SNX19P2, MPPED1, CDIN1, LRRC39, HNRNPA3P11, PTMS, MTND5P6, RP11-616K22.1, CLEC3A, ARG2, MTHFD1, YWHAQP5, HNRNPA1P49, RPL10AP1, GCKR, C3orf86P, RP3-499B10.3, SH2D4A, AC156455.2, GSTZ1, TUT7, KRTAP3-1, INSYN2B,
RP11-69L16.6, ZNF10, IGKV1-13, ADAM20, OR10J8P, RP13-401N8.3, BP-21201H5.1, AIPL1, CRHR2, RP11-401N16.2, KCNJ5, BTBD10P1, ZNF841, CASTOR3P, RP5-860F19.8, SMAP2, AC093106.4, XXBAC-B476C20.11, PLA2G4C, YRDCP1, CLSTN3, CYP4F27P, DOCK10, PRKG1, ATP6V0A4,
OR4A19P, VPS54, OR4K7P, PPP1R27, RP11-667M19.9, ZCWPW1, SCML4, AKR1C8, FMC1-LUC7L2, RP5-1099C19.2, NAT1, RP11-745O10.4, DDX53, TMEM255A, SYCE2, GTPBP8, SLC38A11, SNHG28, CENPV, DDX23, CAGE1, XPNPEP3, GREM2, RP5-1063M23.3, ARHGAP25
